Gene set: Cisapride
Species: Homo sapiens
Database: Harmonizome dataset CTD Gene-Chemical Interactions
Description: The amide resulting from formal condensation of 4-amino-5-chloro-2-methoxybenzoic acid with cis-1-[3-(4-fluorophenoxy)propyl]-3-methoxypiperidin-4-amine. It has been used (as its monohydrate or as its tartrate) for the treatment of gastro-oesophageal reflux disease and for non-ulcer dyspepsia, but its propensity to cause cardiac arrhythmias resulted in its complete withdrawal from many countries, including the U.K., and restrictions on its use elsewhere. (Chemical Entities of Biological Interest Ontology, CHEBI_3720)
Link: http://ctdbase.org/detail.go?type=chem&acc=D020117
Set type: chemical
Association: gene-chemical associations by manual literature curation
Measurement: association by literature curation

Genes (6):
- ABCB11 (ATP binding cassette subfamily B member 11)
- CYP2C9 (cytochrome P450 family 2 subfamily C member 9)
- CYP3A4 (cytochrome P450 family 3 subfamily A member 4)
- KCNH2 (potassium voltage-gated channel subfamily H member 2)
- SCN5A (sodium voltage-gated channel alpha subunit 5)
- SLC22A2 (solute carrier family 22 member 2)
